GO term: cellular response to hormone stimulus
Species: Danio rerio
Database: Gene Ontology annotations
Description: Any process that results in a change in state or activity of a cell (in terms of movement, secretion, enzyme production, gene expression, etc.) as a result of a hormone stimulus.
Identifier: GO:0032870
Parent terms: is a response to hormone; is a cellular response to chemical stimulus; is a cellular response to endogenous stimulus
Child terms with annotated genes: hormone-mediated signaling pathway (60); cellular response to leptin stimulus (2); cellular response to peptide hormone stimulus (50); cellular response to prostaglandin stimulus (4); cellular response to steroid hormone stimulus (24); cellular response to estrogen stimulus (13); cellular response to thyroid hormone stimulus (2)
Aspect: biological process
Evidence codes: IBA biological aspect of ancestor; IEA electronic annotation

Genes annotated directly: involved in, IBA (13):
cckar, avpr2ab, ncoa1, avpr2b.1, ncoa2, oxtra, oxtrb, gpr22a, gpr22b, qrfprb, npffr2a, avpr2aa, ncoa3

Genes annotated directly: involved in, IEA (4):
crhr1 ghsra ghsrb mlnr

Further genes annotated to more specific terms (125):
- abhd2a (abhydrolase domain containing 2, acylglycerol lipase a)
- abhd2b (abhydrolase domain containing 2, acylglycerol lipase b)
- adgrl3.1 (adhesion G protein-coupled receptor L3.1)
- adipor1a (adiponectin receptor 1a)
- agrp (agouti related neuropeptide)
- agtr1a (angiotensin II receptor, type 1a)
- agtr1b (angiotensin II receptor, type 1b)
- agtrap (angiotensin II receptor associated protein)
- akt3b (AKT serine/threonine kinase 3b)
- amy2al1 (amylase alpha 2A-like 1)
- apc (APC regulator of WNT signaling pathway)
- asip1 (agouti signaling protein 1)
- bcar3 (BCAR3 adaptor protein, NSP family member)
- c2cd5 (C2 calcium dependent domain containing 5)
- c9 (complement C9)
- cdx4 (caudal type homeobox 4)
- cpeb1b (cytoplasmic polyadenylation element binding protein 1b)
- crhr2 (corticotropin releasing hormone receptor 2)
- ctbp1l (C-terminal binding protein 1-like)
- cyp11a1.2 (cytochrome P450 family 11 subfamily A member 1, tandem duplicate 2)
- cyp26a1 (cytochrome P450 family 26 subfamily A member 1)
- dennd4c (DENN domain containing 4C)
- esr1 (estrogen receptor 1)
- esr2a (estrogen receptor 2a)
- esr2b (estrogen receptor 2b)
- esrra (estrogen related receptor alpha)
- esrrb (estrogen related receptor beta)
- esrrga (estrogen related receptor gamma a)
- esrrgb (estrogen related receptor gamma b)
- fam20cl (family with sequence similarity 20 member C, like)
- gcgra (glucagon receptor a)
- glp2r (glucagon like peptide 2 receptor)
- gnrhr1 (gonadotropin releasing hormone receptor 1)
- gnrhr3 (gonadotropin releasing hormone receptor 3)
- gnrhr4 (gonadotropin releasing hormone receptor 4)
- gper1 (G protein-coupled estrogen receptor 1)
- gpr173 (G protein-coupled receptor 173)
- grb10b (growth factor receptor bound protein 10b)
- gsk3ba (glycogen synthase kinase 3 beta, genome duplicate a)
- gsk3bb (glycogen synthase kinase 3 beta, genome duplicate b)
- hamp (hepcidin antimicrobial peptide)
- hdlbpa (high density lipoprotein binding protein a)
- hnf4g (hepatocyte nuclear factor 4, gamma)
- hpxa (hemopexin a)
- igf1rb (insulin like growth factor 1b receptor)
- insig1 (insulin induced gene 1)
- insra (insulin receptor a)
- irs1 (insulin receptor substrate 1)
- irs2a (insulin receptor substrate 2a)
- irs2b (insulin receptor substrate 2b)
- irs4a (insulin receptor substrate 4a)
- irs4b (insulin receptor substrate 4b)
- jak1 (Janus kinase 1)
- jak3 (Janus kinase 3 (a protein tyrosine kinase, leukocyte))
- keap1a (kelch like ECH associated protein 1a)
- keap1b (kelch like ECH associated protein 1b)
- lepr (leptin receptor)
- lgr6 (leucine rich repeat containing G protein-coupled receptor 6)
- lman1 (lectin, mannose binding 1)
- lpin1b (lipin 1b)
- lpin2 (lipin 2)
- med1 (mediator complex subunit 1)
- med1l (mediator complex subunit 1-like)
- nr1d1 (nuclear receptor subfamily 1, group d, member 1)
- nr1d4a (nuclear receptor subfamily 1, group D, member 4a)
- nr1i2 (nuclear receptor subfamily 1, group I, member 2)
- nr4a3 (nuclear receptor subfamily 4, group A, member 3)
- nr5a2 (nuclear receptor subfamily 5, group A, member 2)
- nupr1b (nuclear protein 1b)
- ostn (osteocrin)
- otop1 (otopetrin 1)
- paqr7a (progestin and adipoQ receptor family member VII, a)
- paqr7b (progestin and adipoQ receptor family member VII, b)
- pik3r1 (phosphoinositide-3-kinase, regulatory subunit 1 (alpha))
- pik3r3a (phosphoinositide-3-kinase, regulatory subunit 3a (gamma))
- pik3r3b (phosphoinositide-3-kinase, regulatory subunit 3b (gamma))
- pitx2 (paired-like homeodomain 2)
- pkmb (pyruvate kinase M1/2b)
- pknox1.2 (pbx/knotted 1 homeobox 1.2)
- pparaa (peroxisome proliferator-activated receptor alpha a)
- pparda (peroxisome proliferator-activated receptor delta a)
- prkci (protein kinase C, iota)
- ptf1a (pancreas associated transcription factor 1a)
- ptger2b (prostaglandin E receptor 2b (subtype EP2))
- ptger4b (prostaglandin E receptor 4 (subtype EP4) b)
- rab13 (RAB13, member RAS oncogene family)
- raraa (retinoic acid receptor, alpha a)
- rarab (retinoic acid receptor, alpha b)
- rarga (retinoic acid receptor gamma a)
- rargb (retinoic acid receptor, gamma b)
- rwdd1 (RWD domain containing 1)
- rxfp2b (relaxin family peptide receptor 2b)
- rxfp2l (relaxin family peptide receptor 2, like)
- rxraa (retinoid X receptor, alpha a)
- rxrab (retinoid x receptor, alpha b)
- rxrba (retinoid x receptor, beta a)
- rxrbb (retinoid x receptor, beta b)
- rxrga (retinoid x receptor, gamma a)
- rxrgb (retinoid X receptor, gamma b)
- si:ch211-284e13.4 (si:ch211-284e13.4)
- si:ch73-335l21.1 (si:ch73-335l21.1)
- slc2a12 (solute carrier family 2 member 12)
- slc31a1 (solute carrier family 31 member 1)
- slc39a14 (solute carrier family 39 member 14)
- src (SRC proto-oncogene, non-receptor tyrosine kinase)
- ssr1 (signal sequence receptor, alpha)
- sstr1a (somatostatin receptor 1a)
- sstr1b (somatostatin receptor 1b)
- sstr2a (somatostatin receptor 2a)
- sstr2b (somatostatin receptor 2b)
- sstr3a (somatostatin receptor 3a)
- sstr3b (somatostatin receptor 3b)
- sstr5 (somatostatin receptor 5)
- stat3 (signal transducer and activator of transcription 3 (acute-phase response factor))
- stxbp4 (syntaxin binding protein 4)
- tbc1d1 (TBC1 (tre-2/USP6, BUB2, cdc16) domain family, member 1)
- tbc1d4 (TBC1 domain family, member 4)
- thraa (thyroid hormone receptor alpha a)
- thrab (thyroid hormone receptor alpha b)
- thrb (thyroid hormone receptor beta)
- trarg1a (trafficking regulator of GLUT4 (SLC2A4) 1a (gene/pseudogene))
- trh (thyrotropin-releasing hormone)
- tyk2 (tyrosine kinase 2)
- vtg1 (vitellogenin 1)
- vtg3 (vitellogenin 3, phosvitinless)
